Pathway: folate transformations II (plants)
Species: Mus musculus
Database: MouseCyc, ConsensusPathDB

Genes (13):
- Dhfr (dihydrofolate reductase)
- Gldc (glycine decarboxylase)
- Mthfd1 (methylenetetrahydrofolate dehydrogenase (NADP+ dependent), methenyltetrahydrofolate cyclohydrolase, formyltetrahydrofolate synthase)
- Mthfd1l (methylenetetrahydrofolate dehydrogenase (NADP+ dependent) 1-like)
- Mthfd2 (methylenetetrahydrofolate dehydrogenase (NAD+ dependent), methenyltetrahydrofolate cyclohydrolase)
- Mthfd2l (methylenetetrahydrofolate dehydrogenase (NADP+ dependent) 2-like)
- Mthfr (methylenetetrahydrofolate reductase)
- Mthfs (5, 10-methenyltetrahydrofolate synthetase)
- Mthfsd (methenyltetrahydrofolate synthetase domain containing)
- Mtr (5-methyltetrahydrofolate-homocysteine methyltransferase)
- Shmt1 (serine hydroxymethyltransferase 1 (soluble))
- Shmt2 (serine hydroxymethyltransferase 2 (mitochondrial))
- Tyms (thymidylate synthase)
